Organism: Homo sapiens
Source: miEAA, MNDR precursor

microRNAs (141):
- hsa-let-7a-1
- hsa-let-7a-2
- hsa-let-7a-3
- hsa-let-7f-1
- hsa-let-7f-2
- hsa-mir-1-1
- hsa-mir-1-2
- hsa-mir-101-1
- hsa-mir-101-2
- hsa-mir-103a-1
- hsa-mir-103a-2
- hsa-mir-103b-1
- hsa-mir-103b-2
- hsa-mir-105-1
- hsa-mir-105-2
- hsa-mir-1184-1
- hsa-mir-1233-1
- hsa-mir-1233-2
- hsa-mir-124-1
- hsa-mir-124-2
- hsa-mir-124-3
- hsa-mir-125b-1
- hsa-mir-125b-2
- hsa-mir-128-1
- hsa-mir-128-2
- hsa-mir-1285-1
- hsa-mir-1285-2
- hsa-mir-129-1
- hsa-mir-129-2
- hsa-mir-1302-1
- hsa-mir-1302-2
- hsa-mir-1302-3
- hsa-mir-1302-4
- hsa-mir-1302-5
- hsa-mir-1302-6
- hsa-mir-1302-7
- hsa-mir-1302-8
- hsa-mir-133a-1
- hsa-mir-133a-2
- hsa-mir-135a-1
- hsa-mir-135a-2
- hsa-mir-138-1
- hsa-mir-138-2
- hsa-mir-151a
- hsa-mir-153-1
- hsa-mir-153-2
- hsa-mir-16-1
- hsa-mir-16-2
- hsa-mir-181a-1
- hsa-mir-181a-2
- hsa-mir-181b-1
- hsa-mir-181b-2
- hsa-mir-194-1
- hsa-mir-194-2
- hsa-mir-196a-1
- hsa-mir-196a-2
- hsa-mir-1972-1
- hsa-mir-199a-1
- hsa-mir-199a-2
- hsa-mir-19b-1
- hsa-mir-19b-2
- hsa-mir-203a
- hsa-mir-218-1
- hsa-mir-218-2
- hsa-mir-24-1
- hsa-mir-24-2
- hsa-mir-26a-1
- hsa-mir-26a-2
- hsa-mir-29b-1
- hsa-mir-29b-2
- hsa-mir-30c-1
- hsa-mir-30c-2
- hsa-mir-3130-1
- hsa-mir-3130-2
- hsa-mir-3179-1
- hsa-mir-3179-2
- hsa-mir-3179-3
- hsa-mir-320b-1
- hsa-mir-320b-2
- hsa-mir-320c-1
- hsa-mir-320c-2
- hsa-mir-320d-1
- hsa-mir-320d-2
- hsa-mir-329-1
- hsa-mir-329-2
- hsa-mir-371a
- hsa-mir-376a-1
- hsa-mir-376a-2
- hsa-mir-378d-1
- hsa-mir-378d-2
- hsa-mir-450a-1
- hsa-mir-450a-2
- hsa-mir-451a
- hsa-mir-486-1
- hsa-mir-509-1
- hsa-mir-509-2
- hsa-mir-509-3
- hsa-mir-512-1
- hsa-mir-512-2
- hsa-mir-513a-1
- hsa-mir-513a-2
- hsa-mir-514a-1
- hsa-mir-514a-2
- hsa-mir-514a-3
- hsa-mir-515-1
- hsa-mir-515-2
- hsa-mir-516a-1
- hsa-mir-516a-2
- hsa-mir-516b-1
- hsa-mir-516b-2
- hsa-mir-518a-1
- hsa-mir-518a-2
- hsa-mir-519a-1
- hsa-mir-519a-2
- hsa-mir-521-1
- hsa-mir-521-2
- hsa-mir-526a-1
- hsa-mir-526a-2
- hsa-mir-548a-1
- hsa-mir-548a-2
- hsa-mir-548a-3
- hsa-mir-548d-1
- hsa-mir-548d-2
- hsa-mir-550a-1
- hsa-mir-550a-2
- hsa-mir-550a-3
- hsa-mir-550b-1
- hsa-mir-550b-2
- hsa-mir-663a
- hsa-mir-664a
- hsa-mir-7-1
- hsa-mir-7-2
- hsa-mir-7-3
- hsa-mir-9-1
- hsa-mir-9-2
- hsa-mir-9-3
- hsa-mir-92a-1
- hsa-mir-92a-2
- hsa-mir-941-1
- hsa-mir-941-3
- hsa-mir-941-4

microRNA set: AIDS Dementia Complex
